Organism: Aspergillus nidulans FGSC A4
Source: Gene Ontology annotations
Aspect: cellular component
Evidence codes: IBA biological aspect of ancestor; IEA electronic annotation

Genes annotated directly (3):
- ANIA_06681 (splicing factor u2af large subunit): part of, IEA
- ANIA_08857: part of, IEA
- ANIA_10966 (small nuclear ribonucleoprotein F): part of, IEA

Genes annotated directly: part of, IBA; IEA (11):
ANIA_01495 ANIA_01802 ANIA_02007 ANIA_04090 ANIA_04760 ANIA_05098 ANIA_05530 ANIA_06501 ANIA_06735 ANIA_07290 lea1

Genes annotated directly: part of, IBA (7):
- ANIA_02420
- ANIA_04665 (uncharacterized protein)
- ANIA_01188
- rse1
- ANIA_02105 (mRNA splicing protein SMD1)
- ANIA_08015 (SF3a splicing factor complex subunit PRP9)
- ANIA_10561 (small nuclear ribonucleoprotein-associated protein)

GO term: U2 snRNP
A ribonucleoprotein complex that contains small nuclear RNA U2, a heptameric ring of Sm proteins, as well as several proteins that are unique to the U2 snRNP, most of which remain associated with the U2 snRNA both while the U2 snRNP is free or assembled into a series of spliceosomal complexes.
Identifier: GO:0005686
Synonyms: snRNP U2
Parent terms: is a spliceosomal snRNP complex
